WAY-601775
Homo sapiens, Probes & Drugs

Targets (4):
- NPC1 (NPC intracellular cholesterol transporter 1): biochemical pActivity 5.4
- RAB9A (RAB9A, member RAS oncogene family): biochemical pActivity 5.5
- SMN1 (survival of motor neuron 1, telomeric): biochemical pActivity 4.95
- TSHR (thyroid stimulating hormone receptor): biochemical pActivity 5.2
